Organism: Homo sapiens
Source: miEAA, miRWalk GO mature

microRNAs (46):
hsa-miR-324-5p, hsa-miR-128-3p, hsa-miR-188-5p, hsa-miR-185-5p, hsa-miR-181d-5p, hsa-miR-34a-5p, hsa-miR-29c-3p, hsa-miR-331-3p, hsa-miR-216a-5p, hsa-miR-19a-3p, hsa-miR-192-5p, hsa-miR-133b, hsa-miR-215-5p, hsa-miR-137-3p, hsa-miR-195-5p, hsa-miR-339-5p, hsa-miR-25-3p, hsa-miR-193b-3p, hsa-miR-224-5p, hsa-miR-96-5p, hsa-miR-221-3p, hsa-miR-375-3p, hsa-miR-93-5p, hsa-miR-26b-5p, hsa-miR-941,
hsa-miR-149-5p, hsa-miR-92b-3p, hsa-miR-18a-5p, hsa-miR-106b-5p, hsa-miR-29b-2-5p, hsa-miR-1-3p, hsa-miR-320a-3p, hsa-miR-125b-5p, hsa-miR-18a-3p, hsa-miR-199a-3p, hsa-miR-346, hsa-miR-29a-3p, hsa-miR-330-3p, hsa-miR-17-5p, hsa-miR-29b-3p, hsa-miR-484, hsa-miR-608, hsa-miR-124-3p, hsa-miR-32-5p, hsa-miR-93-3p, hsa-miR-92a-3p

microRNA set: GO0007088 regulation of mitosis
